Organism: Bos taurus
Source: Gene Ontology annotations
Aspect: biological process
Evidence codes: IBA biological aspect of ancestor; IEA electronic annotation; ISS sequence or structural similarity

Genes annotated directly (5):
- EIF6 (eukaryotic translation initiation factor 6): involved in, ISS
- HIF1A (hypoxia inducible factor 1 subunit alpha): involved in, IEA; ISS
- PRKAG1 (protein kinase AMP-activated non-catalytic subunit gamma 1): involved in, IBA
- PRKAG2 (protein kinase AMP-activated non-catalytic subunit gamma 2): involved in, IBA; IEA
- PRKAG3 (protein kinase AMP-activated non-catalytic subunit gamma 3): involved in, IBA

Genes annotated directly: involved in, IEA (5):
OGT, JMJD8, SLC2A6, ARL2, EP300

Further genes annotated to more specific terms (14):
ACTN3, FBP1, FLCN, IGF1, MLXIPL, NCOR1, PFKFB1, PPP2CA, PRKACA, PRXL2C, SIRT6, SRC, TIGAR, TRIM63

GO term: regulation of glycolytic process
Any process that modulates the frequency, rate or extent of glycolysis.
Identifier: GO:0006110
Synonyms: regulation of glycolysis involved in cellular glucose homeostasis
Parent terms: is a regulation of purine nucleotide catabolic process; is a regulation of generation of precursor metabolites and energy; is a regulation of carbohydrate catabolic process; is a regulation of ATP metabolic process
Regulates: regulates glycolytic process
Child terms with annotated genes: negative regulation of glycolytic process (10); positive regulation of glycolytic process (4)
